NAT8L (Homo sapiens): relations recorded in MSigDB transcription factor motif sets

NAT8L has its expression controlled by AR; ATP12A; E2F1; EGR1; EGR2; EGR3; EGR4; ELF2; FOXN1; GTF3A; LEF1; MAX; MEF2A; MYC; NRF1; PAX4; POU3F2; SMAD3; SP1; TBP; TCF3; VDR; YY1; ZBTB14; ZEB1.